Structure: nasal bone
Species: Mus musculus
Database: Alliance of Genome Resources curated wild-type expression
Identifier: EMAPA:19202
Parent terms: is a viscerocranium bone; part of viscerocranium
Child terms with annotated genes: turbinate bone (12)
Aspect: anatomical structure

Genes expressed here (17):
- Bglap (bone gamma carboxyglutamate protein): (TS25, RNA in situ) PMID:15990875
- Bglap2 (bone gamma-carboxyglutamate protein 2): (TS25, RNA in situ) PMID:15990875
- Bmp6 (bone morphogenetic protein 6): (TS25, RNA in situ) PMID:9486541
- Dlx5 (distal-less homeobox 5): (TS26, RNA in situ) PMID:10433912
- Fgfr2 (fibroblast growth factor receptor 2): (TS25, RNA in situ) PMID:11274405
- Hdac5 (histone deacetylase 5): (TS25, RNA in situ) PMID:15990875
- Matn4 (matrilin 4): (TS27, immunohistochemistry) PMID:11279097
- Mmp13 (matrix metallopeptidase 13): (TS25, RNA in situ) PMID:7768998; (TS25, immunohistochemistry) PMID:16636074
- Osr2 (odd-skipped related 2): (TS27, RNA in situ) PMID:23872338
- Runx2 (runt related transcription factor 2): (TS25, RNA in situ) PMID:15990875; (TS26, immunohistochemistry) PMID:25511173; 1 more
- Slc24a1 (solute carrier family 24 (sodium/potassium/calcium exchanger), member 1): (TS28, RNA in situ) PMID:17311327
- Slc24a2 (solute carrier family 24 (sodium/potassium/calcium exchanger), member 2): (TS28, RNA in situ) PMID:17311327
- Slc24a3 (solute carrier family 24 (sodium/potassium/calcium exchanger), member 3): (TS28, RNA in situ) PMID:17311327
- Slc8a1 (solute carrier family 8 (sodium/calcium exchanger), member 1): (TS28, RNA in situ) PMID:17311327
- Slc8a2 (solute carrier family 8 (sodium/calcium exchanger), member 2): (TS28, RNA in situ) PMID:17311327
- Slc8a3 (solute carrier family 8 (sodium/calcium exchanger), member 3): (TS28, RNA in situ) PMID:17311327
- Sts (steroid sulfatase): (TS26, RNA in situ) PMID:9348204

Further genes annotated to more specific terms (6):
- Bpifa1 (BPI fold containing family A, member 1)
- Ccn2 (cellular communication network factor 2)
- Gpx2 (glutathione peroxidase 2)
- Kif26a (kinesin family member 26A)
- Neo1 (neogenin)
- Pax6 (paired box 6)
